# PMC1482580__F4

Organism: Homo sapiens
Source: Harmonizome dataset PFOCR Pathway Figure Associations 2023
Set type: pathway

EDA signaling in hair follicle development (Pathway Figure Optical Character Recognition, )

Genes (7):
- DKK4 (dickkopf Wnt signaling pathway inhibitor 4)
- EDAR (ectodysplasin A receptor)
- EDARADD (EDAR associated via death domain)
- LTB (lymphotoxin beta)
- RELB (RELB proto-oncogene, NF-kB subunit)
- SHH (sonic hedgehog signaling molecule)
- SOSTDC1 (sclerostin domain containing 1)

Study: PMC1482580
Link: https://pfocr.wikipathways.org/figures/PMC1482580__F4.html
